KPL1
Homo sapiens, Harmonizome dataset CCLE Cell Line Gene Expression Profiles

Set type: cell line
Association: gene-cell line associations by differential expression of gene across cell lines
Measurement: gene expression by microarray

High expression (328):
FGF4, NUP210L, LCA5L, CCDC63, DBNDD1, VANGL1, N4BP3, ZNF778, BCAS2, PABPC1L2B, BRIP1, HIPK1, PRMT6, RPS6KB1, TUBD1, RAP2C, TRIM37, USP8, DRC4, NMD3, DCLRE1B, RMND5B, MID2, ATP1A1-AS1, MREG,
SIDT1, THOC7, NCOA3, BCAS3, DOK7, MED13, CCDC170, HEATR6, PSMD6, APPBP2, LOC643355, TRIM33, PPP4R1L, CSDE1, SPTSSB, DSCAM-AS1, SIKE1, SGCG, INTS2, CYB561D1, CCDC83, PPM1D, TCF25, GATA3, SMARCD2,
AKT1, RNFT1, ELP2, TRIQK, RAD51C, NRAS, USP32, DSCAM, AP1G1, CLTC, NELFCD, SLC25A24, NR2C2AP, PFDN4, GNAS, SF3B3, SULF2, NRBP1, SLC39A6, TACO1, LEO1, SYT12, ZNF217, SH3BGRL, EEIG2,
GREB1, TFF1, SMG8, DYNLRB2, COX6C, ADCY5, SKA2, MLYCD, GID8, MRPL41, KCNK15, ZBTB42, BOLA1, TMEM18, ABCC13, THADA, CSTF1, VMP1, LINC00052, DHX40, CEP15, CHMP1A, ZFYVE21, GPD1L, LYSET,
APOF, RGS22, LOC93622, EPB41L5, PRRT3, ETFA, CDYL2, TBC1D30, SENP8, MKS1, RTF2, RAB22A, GABPB1, EEF1A2, SPATA2L, LYPD3, ZNF630, PRELID3B, CHD6, LMTK3, LOC100506325, GPATCH2, CYB561, MAML1, DHTKD1,
ACHE, S100A13, PIAS3, BMP7, PSMC5, SFXN1, EGR3, ESR1, ATXN7, SERHL2, RAE1, IL20, DCPH1, ITGB6, SPICE1, TRIM45, GUCY1B2, BRINP2, PPP1R3D, WWP1, STX6, SPATA2, GSTZ1, SPIN3, PARD6B,
UFSP1, H2AC8, AK7, KNDC1, RAB3D, CELSR2, PACS2, DNPEP, SPOUT1, SLC7A2, TTF2, USP10, IGSF3, H2BC21, SPPL2A, TCEAL4, FLVCR2, USP6, TRMT2B, EMP2, WWOX, GNAS-AS1, MRFAP1L1, LOC100652972, BRWD1,
ZNF512B, SCCPDH, SGSM2, RMDN1, ZBTB7A, STX16, ZFP90, FBP1, LOC400099, ZNF564, VPS33B, KRT80, SCUBE2, ZNF410, CMYA5, H3C8, FBXW9, TFAP2C, GSE1, GNB2, DARS2, ZNF687, MRPS23, TRAPPC2L, SOX3,
PRR11, ABAT, NDUFB1, SEC16A, TANC2, KICS2, PDE8A, CLTC-IT1, PRDM6, ATP9A, GABBR2, SPOPL, EMCN, HSDL1, PIK3R2, CMTR2, ALKBH1, PIEZO1, TBC1D9, VTI1B, MBTPS1, PPP4C, WDR73, DNAAF1, RET,
KLHDC4, CALML5, AP4E1, COQ6, NAB2, KIAA0513, RPL13, DHRS4-AS1, CCDC78, DMP1, TLK2, TEDC1, DCAF7, RNF114, ST20-AS1, KLHL36, TMEM205, MGAT4A, UBE2Z, MYLK-AS1, EAPP, RMND1, GMPR2, ANKRD30A, ADAMTS19,
CFAP44, CLDN3, WDR20, RECQL5, CA4, ETNK2, RNF32-DT, PGBD2, ZER1, CACNG4, DYNC2I2, CADPS2, ALOX15, FBXL18, MAPK3, GPRC6A, EFCAB11, ADAT1, KCNJ3, LLGL2, C1orf56, ATP6V0D1, SYTL2, DNAJC22, PLEKHH2,
LPAR2, HOOK2, FAM217B, GPD2, ZNF75D, C6orf52, GUCY1A2, SKIC8, TKFC, ALDH6A1, GALNT6, TSEN54, DNASE1L2, LOC388692, ZNF467, ZNF75A, PRICKLE2, VPS37C, NHP2, GNA14, DOC2A, H2AC17, LGALS8, ADNP, MRGBP,
YPEL3, METRNL, CABLES2, ZFP3, CAPN13, H2AJ, ARPP19, VAPB, MEPCE, ZZEF1, SPDEF, PHLDB3, ZNF786, AP4B1, TRPS1, MAN1A2, RUSC1, PDK3, ZG16B, HOXC13, RTN4RL1, ZFP36L2, UBL3, AURKA, TRIM11,
H2BC10, IFT46, IBSP

Low expression (112):
- SFTA1P (surfactant associated 1, lncRNA)
- AARSD1 (alanyl-tRNA synthetase domain containing 1)
- AGPS (alkylglycerone phosphate synthase)
- IFNA16 (interferon alpha 16)
- TMPRSS5 (transmembrane serine protease 5)
- CDKL2 (cyclin dependent kinase like 2)
- NUP42 (nucleoporin 42)
- FNTA (farnesyltransferase, CAAX box, subunit alpha)
- IGLON5 (IgLON family member 5)
- PACC1 (proton activated chloride channel 1)
- TMEM230 (transmembrane protein 230)
- SDHAF3 (succinate dehydrogenase complex assembly factor 3)
- CPLANE1 (ciliogenesis and planar polarity effector complex subunit 1)
- CRLF3 (cytokine receptor like factor 3)
- POLK (DNA polymerase kappa)
- ACADM (acyl-CoA dehydrogenase medium chain)
- GLYCTK (glycerate kinase)
- ADD3 (adducin 3)
- ALPP (alkaline phosphatase, placental)
- TFCP2 (transcription factor CP2)
- SH3GLB1 (SH3 domain containing GRB2 like, endophilin B1)
- ABCC9 (ATP binding cassette subfamily C member 9)
- HIGD1A (HIG1 hypoxia inducible domain family member 1A)
- SPACA7 (sperm acrosome associated 7)
- FAM135A (family with sequence similarity 135 member A)
- SNTA1 (syntrophin alpha 1)
- RTCA (RNA 3'-terminal phosphate cyclase)
- SNUPN (snurportin 1)
- MAP1S (microtubule associated protein 1S)
- BTN3A2 (butyrophilin subfamily 3 member A2)
- TTC33 (tetratricopeptide repeat domain 33)
- DRAXIN (dorsal inhibitory axon guidance protein)
- AP1S2 (adaptor related protein complex 1 subunit sigma 2)
- CRLS1 (cardiolipin synthase 1)
- LOC400655
- CCDC82 (coiled-coil domain containing 82)
- IMPA1 (inositol monophosphatase 1)
- NEUROG3 (neurogenin 3)
- IGF2BP3 (insulin like growth factor 2 mRNA binding protein 3)
- CD101 (CD101 molecule)
- TEX36 (testis expressed 36)
- SMIM21 (small integral membrane protein 21)
- BST1 (bone marrow stromal cell antigen 1)
- REXO2 (RNA exonuclease 2)
- NSL1 (NSL1 component of MIS12 kinetochore complex)
- BDH2 (3-hydroxybutyrate dehydrogenase 2)
- MTMR2 (myotubularin related protein 2)
- CXXC1P1 (CXXC finger protein 1 pseudogene 1)
- MED1 (mediator complex subunit 1)
- ASB5 (ankyrin repeat and SOCS box containing 5)
- RNF145 (ring finger protein 145)
- TRH (thyrotropin releasing hormone)
- TUT4 (terminal uridylyl transferase 4)
- TIMM13 (translocase of inner mitochondrial membrane 13)
- YOD1 (YOD1 deubiquitinase)
- NEURL1 (neuralized E3 ubiquitin protein ligase 1)
- FCGR3B (Fc gamma receptor IIIb)
- LOC100505478
- PIN1P1 (peptidylprolyl cis/trans isomerase, NIMA-interacting 1 pseudogene 1)
- AQP4 (aquaporin 4)
- HOOK3 (hook microtubule tethering protein 3)
- OR10C1 (olfactory receptor family 10 subfamily C member 1)
- ARHGAP9 (Rho GTPase activating protein 9)
- CWC25 (CWC25 spliceosome associated protein)
- SPATA24 (spermatogenesis associated 24)
- CSPG4 (chondroitin sulfate proteoglycan 4)
- BACH1 (BTB domain and CNC homolog 1)
- ZRANB2-AS1 (ZRANB2 antisense RNA 1)
- DAZL (deleted in azoospermia like)
- SPINT3 (serine peptidase inhibitor, Kunitz type 3)
- PEX5L-AS2 (PEX5L antisense RNA 2)
- APLF (aprataxin and PNKP like factor)
- YEATS2 (YEATS domain containing 2)
- CYLD (CYLD lysine 63 deubiquitinase)
- PARP3 (poly(ADP-ribose) polymerase family member 3)
- CCDC39 (coiled-coil domain 39 molecular ruler complex subunit)
- FERD3L (Fer3 like bHLH transcription factor)
- HEPACAM2 (HEPACAM family member 2)
- AKR1B1 (aldo-keto reductase family 1 member B)
- LOC100127974
- SANBR (SANT and BTB domain regulator of CSR)
- UBA3 (ubiquitin like modifier activating enzyme 3)
- PCSK9 (proprotein convertase subtilisin/kexin type 9)
- HBE1 (hemoglobin subunit epsilon 1)
- ABCG8 (ATP binding cassette subfamily G member 8)
- LOC100505650
- CLDN6 (claudin 6)
- SLC25A48 (solute carrier family 25 member 48)
- ZBTB18 (zinc finger and BTB domain containing 18)
- CARS2 (cysteinyl-tRNA synthetase 2, mitochondrial)
- LOC100130502
- TM4SF5 (transmembrane 4 L six family member 5)
- EFCAB7 (EF-hand calcium binding domain 7)
- OSBPL3 (oxysterol binding protein like 3)
- PRR9 (proline rich 9)
- CCNB3 (cyclin B3)
- GALT (galactose-1-phosphate uridylyltransferase)
- BTN3A3 (butyrophilin subfamily 3 member A3)
- RBM7 (RNA binding motif protein 7)
- USP44 (ubiquitin specific peptidase 44)
- SEPTIN6 (septin 6)
- BTG3 (BTG anti-proliferation factor 3)
- ADRA2B (adrenoceptor alpha 2B)
- CD200 (CD200 molecule)
- SMIM11 (small integral membrane protein 11)
- WTIP (WT1 interacting protein)
- ELAC1 (elaC ribonuclease Z 1)
- TMED5 (transmembrane p24 trafficking protein 5)
- MS4A15 (membrane spanning 4-domains A15)
- HSD3B1 (hydroxy-delta-5-steroid dehydrogenase, 3 beta- and steroid delta-isomerase 1)
- CASP3 (caspase 3)
- DNAJB4 (DnaJ heat shock protein family (Hsp40) member B4)
